Organism: Mus musculus
Source: Alliance of Genome Resources disease annotations
Evidence codes: IEA electronic annotation

Associated genes (5):
- Fgfr3 (fibroblast growth factor receptor 3): implicated via orthology, IEA based on FGFR3 (Hsa)
- Nras (Nras proto-oncogene, GTPase): implicated via orthology, IEA based on NRAS (Hsa)
- Nek9 (NIMA (never in mitosis gene a)-related expressed kinase 9): implicated via orthology, IEA based on NEK9 (Hsa)
- Hras (Hras proto-oncogene, GTPase): implicated via orthology, IEA based on HRAS (Hsa)
- Pik3ca (phosphatidylinositol-4,5-bisphosphate 3-kinase catalytic subunit alpha): implicated via orthology, IEA based on PIK3CA (Hsa)

Disease: epidermal nevus
A skin disease characterized by localized epidermal thickening with hyperpigmentation that develops at or shortly after birth.
Identifier: DOID:0111162
Synonyms: epidermal naevus; nonepidermolytic keratinocytic nevus
Parent terms: is a skin disease; is a Nevus
